Ursodeoxycholic acid
Homo sapiens, Harmonizome dataset DrugBank Drug Targets

A bile acid found in the bile of bears (Ursidae) as a conjugate with taurine. Used therapeutically, it prevents the synthesis and absorption of cholesterol and can lead to the dissolution of gallstones. (Chemical Entities of Biological Interest Ontology, CHEBI_9907)

Link: http://www.drugbank.ca/drugs/DB01586
Set type: drug
Association: protein-drug associations by manual literature curation
Measurement: association by literature curation

Genes (8):
SLCO1A2, CYP2E1, SLC10A2, AKR1C2, ABCC2, ABCC4, SLC10A1, ABCB11
